GO term: plant seed peroxygenase activity
Species: Arabidopsis thaliana
Database: Gene Ontology annotations
Description: Catalysis of the reaction: RH + ROOH = ROH + ROH.
Identifier: GO:1990137
Parent terms: is a oxidoreductase activity, acting on peroxide as acceptor
Aspect: molecular function
Evidence codes: IDA direct assay; IEA electronic annotation

Genes annotated directly (2):
- ATS1: enables, IDA PMID:16956885; IEA
- RD20 (Caleosin-related family protein): enables, IDA PMID:19467604; IEA

Genes annotated directly: enables, IEA (4):
- AT1G23240 (Caleosin-related family protein)
- AT1G70680 (Caleosin-related family protein)
- ATPXG2 (PEROXYGENASE 2)
- CLO4 (Caleosin-related family protein)
